Organism: Mus musculus
Source: MSigDB 2026.2.Mm, GO cellular component

Members (8):
- Col9a1 (collagen, type IX, alpha 1)
- Col9a2 (collagen, type IX, alpha 2)
- Col22a1 (collagen, type XXII, alpha 1)
- Col20a1 (collagen, type XX, alpha 1)
- Col14a1 (collagen, type XIV, alpha 1)
- Col16a1 (collagen, type XVI, alpha 1)
- Col9a3 (collagen, type IX, alpha 3)
- Col12a1 (collagen, type XII, alpha 1)

Gene list: GOCC_FACIT_COLLAGEN_TRIMER
FACIT collagen trimer
Exact source: GO:0005593
